Cell type: Myoid cells, Testicle
Species: Mus musculus
Database: singleCellBase
Subtypes: Peritubular myoid cells
Papers: CDK2 kinase activity is a regulator of male germ cell fate | Staged developmental mapping and X chromosome transcriptional dynamics during Mouse spermatogenesis
Tissue: Testicle

Markers, PMID 31582414 (1):
Myh11

Markers, PMID 30890697 (2):
Acta2, PTM
